Set: Contagious pustular dermatitis
Species: Homo sapiens
Database: Enrichr library Jensen DISEASES
Set type: genes associated with a disease
Resource: http://diseases.jensenlab.org/

Genes (10):
CD2BP2, FOXK1, SERBP1, SPIN1, ELAVL2, BCL2L15, CST8, GTF3C6, CYC1, AKR7A2
